Epileptic spasm
Homo sapiens, Human Phenotype Ontology gene annotations

A sudden flexion, extension, or mixed extension-flexion of predominantly proximal and truncal muscles that is usually more sustained than a myoclonic movement but not as sustained as a tonic seizure. Limited forms may occur: Grimacing, head nodding, or subtle eye movements. Epileptic spasms frequently occur in clusters. Infantile spasms are the best known form, but spasms can occur at all ages

Identifier: HP:0011097
Synonyms: Epileptic spasms; Salaam convulsion; Salaam convulsions; Salaam seizure; Salaam seizures
Parent terms: is a Motor seizure
Child terms with annotated genes: Infantile spasms (178)

Genes with this phenotype in their diseases (81):
- AKT3 (AKT serine/threonine kinase 3): Hemimegalencephaly (ORPHA:99802, occasional)
- ALDH7A1 (aldehyde dehydrogenase 7 family member A1): Pyridoxine-dependent-developmental and epileptic encephalopathy (ORPHA:3006, occasional)
- ALG2 (ALG2 alpha-1,3/1,6-mannosyltransferase): congenital disorder of glycosylation, type Ii (OMIM:607906, 3/3)
- AP2M1 (adaptor related protein complex 2 subunit mu 1): Epilepsy with myoclonic-atonic seizures (ORPHA:1942)
- ASPA (aspartoacylase): Canavan disease (OMIM:271900, 1/12)
- ATP1A3 (ATPase Na+/K+ transporting subunit alpha 3): developmental and epileptic encephalopathy 99 (OMIM:619606, 1/16)
- ATP6V0A1 (ATPase H+ transporting V0 subunit a1): neurodevelopmental disorder with epilepsy and brain atrophy (OMIM:619971, 1/2); developmental and epileptic encephalopathy 104 (OMIM:619970, 1/2)
- ATP7A (ATPase copper transporting alpha): Menkes disease (OMIM:309400, 1/1)
- BAIAP2 (BAR/IMD domain containing adaptor protein 2): developmental and epileptic encephalopathy 120 (OMIM:621468, 2/2)
- CACNA1B (calcium voltage-gated channel subunit alpha1 B): neurodevelopmental disorder with seizures and nonepileptic hyperkinetic movements (OMIM:618497, 4/6)
- CASK (calcium/calmodulin dependent serine protein kinase): X-linked intellectual disability, Najm type (ORPHA:163937, frequent)
- CELF2 (CUGBP Elav-like family member 2): developmental and epileptic encephalopathy 97 (OMIM:619561, 1/5)
- CHD2 (chromodomain helicase DNA binding protein 2): Epilepsy with myoclonic-atonic seizures (ORPHA:1942)
- COX4I1 (cytochrome c oxidase subunit 4I1): mitochondrial complex IV deficiency, nuclear type 16 (OMIM:619060, 2/2)
- CPLX1 (complexin 1): developmental and epileptic encephalopathy, 63 (OMIM:617976, 1/3)
- DNM1 (dynamin 1): developmental and epileptic encephalopathy, 31A (OMIM:616346, 5/5)
- DPAGT1 (dolichyl-phosphate N-acetylglucosaminephosphotransferase 1): DPAGT1-CDG (ORPHA:86309, occasional)
- EEF1A2 (eukaryotic translation elongation factor 1 alpha 2): developmental and epileptic encephalopathy, 33 (OMIM:616409, 1/1)
- EHMT1 (euchromatic histone lysine methyltransferase 1): Kleefstra syndrome due to 9q34 microdeletion (ORPHA:96147, frequent)
- EIF4A2 (eukaryotic translation initiation factor 4A2): neurodevelopmental disorder with hypotonia and speech delay, with or without seizures (OMIM:620455, 1/1)
- ELFN1 (extracellular leucine rich repeat and fibronectin type III domain containing 1): Dursun-Ozgul neurodevelopmental syndrome (OMIM:621344, 1/6)
- EPG5 (ectopic P-granules 5 autophagy tethering factor): neurodevelopmental disorder with parkinsonism or other movement abnormalities (OMIM:621506, 4/4)
- GABRA3 (gamma-aminobutyric acid type A receptor subunit alpha3): epilepsy, X-linked 2, with or without impaired intellectual development and dysmorphic features (OMIM:301091, 2/22)
- GAD1 (glutamate decarboxylase 1): developmental and epileptic encephalopathy 89 (OMIM:619124, 6/11)
- GRIK2 (glutamate ionotropic receptor kainate type subunit 2): neurodevelopmental disorder with impaired language and ataxia and with or without seizures (OMIM:619580, 2/11)
- GRIN1 (glutamate ionotropic receptor NMDA type subunit 1): neurodevelopmental disorder with or without hyperkinetic movements and seizures, autosomal dominant (OMIM:614254, 1/4)
- GRIN2A (glutamate ionotropic receptor NMDA type subunit 2A): Early-onset epileptic encephalopathy and intellectual disability due to GRIN2A mutation (ORPHA:289266, occasional)
- GRIN2B (glutamate ionotropic receptor NMDA type subunit 2B): developmental and epileptic encephalopathy, 27 (OMIM:616139, 1/2)
- IFNG (interferon gamma): tuberous sclerosis 2 (OMIM:613254); Tuberous sclerosis complex (ORPHA:805, frequent)
- KCNC2 (potassium voltage-gated channel subfamily C member 2): developmental and epileptic encephalopathy 103 (OMIM:619913, 2/2)
- KCNQ2 (potassium voltage-gated channel subfamily Q member 2): Epilepsy of infancy with migrating focal seizures (ORPHA:293181, occasional); KCNQ2-related developmental and epileptic encephalopathy (ORPHA:439218, frequent)
- KCNT1 (potassium sodium-activated channel subfamily T member 1): Epilepsy of infancy with migrating focal seizures (ORPHA:293181, occasional)
- KCNT2 (potassium sodium-activated channel subfamily T member 2): developmental and epileptic encephalopathy, 57 (OMIM:617771, 1/1)
- MDGA2 (MAM domain containing glycosylphosphatidylinositol anchor 2): developmental and epileptic encephalopathy 122 (OMIM:621608, 3/7)
- MDH2 (malate dehydrogenase 2): developmental and epileptic encephalopathy, 51 (OMIM:617339, 1/3)
- MFF (mitochondrial fission factor): MFF-related encephalopathy due to mitochondrial and peroxisomal fission defect (ORPHA:485421, occasional); encephalopathy due to defective mitochondrial and peroxisomal fission 2 (OMIM:617086, 2/4)
- MSL2 (MSL complex subunit 2): Karayol-Borroto-Haghshenas neurodevelopmental syndrome (OMIM:620985, 1/1)
- MTOR (mechanistic target of rapamycin kinase): Hemimegalencephaly (ORPHA:99802, occasional)
- NCDN (neurochondrin): neurodevelopmental disorder with infantile epileptic spasms (OMIM:619373, 2/2)
- NEXMIF (neurite extension and migration factor): Epilepsy with myoclonic-atonic seizures (ORPHA:1942)
- NSF (N-ethylmaleimide sensitive factor, vesicle fusing ATPase): developmental and epileptic encephalopathy 96 (OMIM:619340, 1/2)
- PHACTR1 (phosphatase and actin regulator 1): developmental and epileptic encephalopathy, 70 (OMIM:618298, 2/2)
- PHGDH (phosphoglycerate dehydrogenase): 3-phosphoglycerate dehydrogenase deficiency, infantile/juvenile form (ORPHA:79351, frequent)
- PI4K2A (phosphatidylinositol 4-kinase type 2 alpha): neurodevelopmental disorder with hyperkinetic movements, seizures, and structural brain abnormalities (OMIM:620732, 1/4)
- PIGA (phosphatidylinositol glycan anchor biosynthesis class A): Epilepsy of infancy with migrating focal seizures (ORPHA:293181, occasional)
- PIK3CA (phosphatidylinositol-4,5-bisphosphate 3-kinase catalytic subunit alpha): Hemimegalencephaly (ORPHA:99802, occasional)
- PLCB1 (phospholipase C beta 1): Epilepsy of infancy with migrating focal seizures (ORPHA:293181, occasional); developmental and epileptic encephalopathy, 12 (OMIM:613722, 1/1)
- PLPBP (pyridoxal phosphate binding protein): Pyridoxine-dependent-developmental and epileptic encephalopathy (ORPHA:3006, occasional)
- PPFIBP1 (PPFIB scaffold protein 1): neurodevelopmental disorder with seizures, microcephaly, and brain abnormalities (OMIM:620024, 7/16)
- PPP3CA (protein phosphatase 3 catalytic subunit alpha): developmental and epileptic encephalopathy 91 (OMIM:617711, 3/6)
- PRUNE1 (prune exopolyphosphatase 1): PRUNE1-related neurological syndrome (ORPHA:544469, occasional)
- PSAT1 (phosphoserine aminotransferase 1): Phosphoserine aminotransferase deficiency, infantile/juvenile form (ORPHA:284417, occasional)
- PURA (purine rich element binding protein A): Severe neonatal hypotonia-seizures-encephalopathy syndrome due to 5q31.3 microdeletion (ORPHA:314655, occasional)
- RNU2-2 (RNA, U2 small nuclear 2): developmental and epileptic encephalopathy 119 (OMIM:621304, 2/14)
- RNU4ATAC (RNA, U4atac small nuclear): Microcephalic osteodysplastic primordial dwarfism types I and III (ORPHA:2636, very frequent)
- SCN1A (sodium voltage-gated channel alpha subunit 1): developmental and epileptic encephalopathy 6B (OMIM:619317, 5/9); Epilepsy of infancy with migrating focal seizures (ORPHA:293181, occasional); Epilepsy with myoclonic-atonic seizures (ORPHA:1942)
- SCN2A (sodium voltage-gated channel alpha subunit 2): Epilepsy of infancy with migrating focal seizures (ORPHA:293181, occasional)
- SCN8A (sodium voltage-gated channel alpha subunit 8): developmental and epileptic encephalopathy, 13 (OMIM:614558, 1/1)
- SETBP1 (SET binding protein 1): Schinzel-Giedion syndrome (ORPHA:798, very rare)
- SLC12A5 (solute carrier family 12 member 5): Epilepsy of infancy with migrating focal seizures (ORPHA:293181, occasional)
- SLC1A2 (solute carrier family 1 member 2): developmental and epileptic encephalopathy, 41 (OMIM:617105, 1/3)
- SLC25A22 (solute carrier family 25 member 22): Epilepsy of infancy with migrating focal seizures (ORPHA:293181, occasional)
- SLC2A1 (solute carrier family 2 member 1): Epilepsy with myoclonic-atonic seizures (ORPHA:1942)
- SLC35A2 (solute carrier family 35 member A2): SLC35A2-congenital disorder of glycosylation (OMIM:300896, 3/3)
- SLC6A1 (solute carrier family 6 member 1): Epilepsy with myoclonic-atonic seizures (ORPHA:1942)
- SMARCA2 (SWI/SNF related BAF chromatin remodeling complex subunit ATPase 2): Nicolaides-Baraitser syndrome (ORPHA:3051, frequent)
- ST3GAL3 (ST3 beta-galactoside alpha-2,3-sialyltransferase 3): developmental and epileptic encephalopathy, 15 (OMIM:615006, 4/4)
- STXBP1 (syntaxin binding protein 1): developmental and epileptic encephalopathy, 4 (OMIM:612164, 4/5); STXBP1-related developmental and epileptic encephalopathy (ORPHA:599373, occasional)
- SYNGAP1 (synaptic Ras GTPase activating protein 1): Epilepsy with myoclonic-atonic seizures (ORPHA:1942)
- SYNJ1 (synaptojanin 1): developmental and epileptic encephalopathy, 53 (OMIM:617389, 2/7)
- TBC1D24 (TBC1 domain family member 24): Epilepsy of infancy with migrating focal seizures (ORPHA:293181, occasional)
- TBCD (tubulin folding cofactor D): early-onset progressive diffuse brain atrophy-microcephaly-muscle weakness-optic atrophy syndrome (OMIM:617193, 1/8)
- TBL1XR1 (TBL1X/Y related 1): intellectual developmental disorder, autosomal dominant 41 (OMIM:616944, 1/1)
- TIMM50 (translocase of inner mitochondrial membrane 50): 3-methylglutaconic aciduria type 9 (OMIM:617698, 1/1)
- TMEM63B (transmembrane protein 63B): developmental and epileptic encephalopathy 118 (OMIM:621250, 5/5)
- TRAPPC12 (trafficking protein particle complex subunit 12): Early-onset progressive encephalopathy-hearing loss-pons hypoplasia-brain atrophy syndrome (ORPHA:500144, occasional); early-onset progressive encephalopathy-hearing loss-pons hypoplasia-brain atrophy syndrome (OMIM:617669, 1/3)
- TSC1 (TSC complex subunit 1): tuberous sclerosis 1 (OMIM:191100); Tuberous sclerosis complex (ORPHA:805, frequent)
- TSC2 (TSC complex subunit 2): tuberous sclerosis 2 (OMIM:613254); Tuberous sclerosis complex (ORPHA:805, frequent)
- UGDH (UDP-glucose 6-dehydrogenase): developmental and epileptic encephalopathy, 84 (OMIM:618792, 16/30)
- WWOX (WW domain containing oxidoreductase): developmental and epileptic encephalopathy, 28 (OMIM:616211, 9/26)
- ZNF526 (zinc finger protein 526): Dentici-Novelli neurodevelopmental syndrome (OMIM:619877, 2/5)

Genes in whose patients this phenotype was looked for and not seen (1):
- SPOUT1 : neurodevelopmental disorder with poor growth, seizures, and brain abnormalities (OMIM:621154, 0/4)

Further genes annotated to more specific terms (157):
ACBD6, ACTL6B, ADGRG1, AFG2A, AFG2B, ALG13, ALG14, APC2, ARFGEF1, ARID2, ARX, ASAH1, ATP2B1, ATP6V0C, ATP6V1A, BTD, CACNA1E, CAPRIN1, CDC40, CDH2, CDK19, CDKL5, CEP85L, CHASERR, CHD3,
CLCN4, CNPY3, CNTNAP2, CRELD1, CTNNA2, CUL3, D2HGDH, DCX, DEPDC5, DHX16, DHX37, DMXL2, DOCK7, DOLK, DOT1L, ERCC5, ERMARD, FBLN1, FBXL4, FBXO28, FDXR, FH, GABBR2, GABRB3, GABRG2,
GCDH, GCSH, GLUL, GNAO1, GNAQ, GNB1, GOLGA2, GRM7, GUF1, HCFC1, HDAC4, HIBCH, HK1, IARS2, INPP4A, KCNA1, KCNB1, KCNH5, KCNQ5, KDM4B, KLHL20, LGI1, LONP1, MACF1, MAPK1,
MECP2, MGAT2, MMACHC, MT-ATP6, MT-ND1, MT-ND2, MT-ND3, MT-ND4, MT-ND5, MT-ND6, MT-TK, MT-TL1, MT-TV, MT-TW, NACC1, NAXD, NDUFAF8, NEDD4L, NEUROD2, NGLY1, NPRL2, NPRL3, NTNG1, NTRK2, OTUD7A,
PAFAH1B1, PCDH12, PDHA1, PI4KA, PIGP, PIGQ, PNKP, POLR1A, PPIL1, PPP2R5C, PRRT2, PTPN23, RALGAPA1, RBSN, RHOBTB2, RNF13, RUSC2, SCN1B, SCN3A, SEL1L, SEPSECS, SIK1, SLC19A3, SLC1A4, SLC25A10,
SLC32A1, SMC1A, SPOUT1, SPTAN1, SPTBN1, SRPX2, STAMBP, STRADA, SUCLA2, TANGO2, TRA2B, TRIM8, TRPM3, TSEN15, TSEN2, TSEN34, TSEN54, TUBA1A, TUBA8, TUBB2A, TUBB2B, TUBB3, TUBG1, UBA5, UBR5,
UFC1, UFSP2, UNC13A, VPS53, WDR45, ZFHX3, ZNHIT3
